PIN domain-like
Homo sapiens, Harmonizome dataset InterPro Predicted Protein Domain Annotations

Link: https://www.ebi.ac.uk/interpro/entry/IPR029060
Set type: protein domain
Association: protein-protein domain associations by sequence similarity to domain signatures
Measurement: association by computational motif search

Genes (14):
- ASTE1 (asteroid structure-specific endonuclease 1)
- DIS3 (DIS3 exosome endoribonuclease and 3'-5' exoribonuclease)
- ERCC5 (ERCC excision repair 5, endonuclease)
- EXO1 (exonuclease 1)
- FAM120A (family with sequence similarity 120 member A)
- FAM120B (family with sequence similarity 120 member B)
- FAM120C (family with sequence similarity 120 member C)
- FCF1 (FCF1 rRNA-processing protein)
- FEN1 (flap structure-specific endonuclease 1)
- GEN1 (GEN1 structure-specific endonuclease)
- MARF1 (meiosis regulator and mRNA stability factor 1)
- SMG6 (SMG6 nonsense mediated mRNA decay factor)
- SWT1 (SWT1 RNA endoribonuclease homolog)
- UTP23 (UTP23 small subunit processome component)
